Organism: Bacillus subtilis 168
Source: iModulonDB, dataset nicolas
Method: independent component analysis of an RNA expression compendium
Expression variance explained: 0.40%

Member genes:
- S7 (new_9529_9614): 5' of rrnO-16S
- S12 (new_18976_19061): 5'UTR of pdxS
- S51 (new_121686_121918): 5'UTR of rpoB
- S72 (new_204977_205210): independent transcript
- S119 (new_352793_352857): 5'UTR of ycgT
- S403 (new_1211372_1211476): 5'UTR of appD
- S432 (new_1264932_1265017_c): 5'UTR of yjcM
- S476 (new_1398413_1398495): 5'UTR of ykoM
- S490 (new_1430625_1430683): 5'UTR of spo0E
- S525 (new_1517792_1517864): 5'UTR of abh
- S588 (new_1719657_1719801): intergenic region
- S664 (new_1925453_1925538_c): 5'UTR of yneK
- S679 (new_1997958_1998066_c): 5'UTR of ppsA
- S683 (new_2014633_2014704_c): 5'UTR of gltA
- S786 (new_2208781_2208854_c): 3'UTR of yopL
- S826 (new_2306333_2306513): 5'UTR of ugtP
- S922 (new_2549607_2549677_c): 5' of BSU_misc_RNA_38
- rpmGA (BSU_24900): ribosomal protein L33a [Translation, ribosomal structure and biogenesis]
- S950 (new_2600050_2600154): 5' of S950
- S1063 (new_2879205_2879294_c): 5'UTR of hemA
- S1118 (new_3014345_3014422_c): 5'UTR of argG
- S1141 (new_3046584_3046684_c): 5'UTR of aroA
- S1330 (new_3582691_3582779_c): 5'UTR of yvcA
- S1357 (new_3646613_3646699): 5'UTR of yvyE
- S1428 (new_3790498_3790582_c): intergenic region
- S1457 (new_3861223_3861307_c): 5'UTR of ywzC
- S1473 (new_3918519_3918628_c): 5'UTR of qoxA
- S1492 (new_3989098_3989183): 5'UTR of yxkC
- S1564 (new_4172910_4173113): 5'UTR of yybN
- yybL (BSU_40600): [SW|ABC transporter ](permease)

iModulon: Noise – Carbon Source Transition 2 iModulon
Function: Likely accounting for noise in carbon source transition and gluconnate experiments
Category: Uncharacterized
